congenital amegakaryocytic thrombocytopenia 1
Homo sapiens, GenCC gene-disease validity submissions

Identifier: MONDO:0800452

Genes (1):
- MPL (MPL proto-oncogene, thrombopoietin receptor): definitive (autosomal recessive, ClinGen) PMID:7529061 PMID:8630375; strong (autosomal recessive, PanelApp Australia) PMID:26423830 PMID:28955303; supportive (autosomal recessive, Orphanet) PMID:19302922 PMID:24438083
